GO term: cyclin-dependent protein kinase holoenzyme complex
Species: Caenorhabditis elegans
Database: Gene Ontology annotations
Description: Cyclin-dependent protein kinases (CDKs) are enzyme complexes that contain a kinase catalytic subunit associated with a regulatory cyclin partner.
Identifier: GO:0000307
Synonyms: CDK holoenzyme
Parent terms: is a serine/threonine protein kinase complex
Child terms with annotated genes: cyclin K-CDK12 complex (2); nuclear cyclin-dependent protein kinase holoenzyme complex (15); cyclin A2-CDK2 complex (6); cyclin D1-CDK4 complex (2); cyclin E1-CDK2 complex (2)
Aspect: cellular component
Evidence codes: IBA biological aspect of ancestor; IPI physical interaction; ISS sequence or structural similarity

Genes annotated directly (3):
- cye-1 (G1/S-specific cyclin-E): part of, ISS
- cyy-1 (Cyclin-Y): part of, IPI PMID:20510931
- pct-1 (Cyclin-dependent kinase 17): part of, IPI PMID:20510931; IBA

Genes annotated directly: part of, IBA (15):
cdk-1, cdk-14, cdk-2, cdk-4, cdk-5, cdk-9, cks-1, cyb-1, cyb-2.1, cyb-2.2, cyb-3, cyd-1, F09G2.2, R02F2.1, Y71G12B.27

Further genes annotated to more specific terms (21):
- T07F10.5 (BRCT domain-containing protein)
- cya-1 (G2/mitotic-specific cyclin-A1)
- gtf-2H2C (General transcription factor IIH subunit 2)
- dyf-18 (Protein kinase domain-containing protein)
- F08F1.9 (Cyclin-like domain-containing protein)
- cya-2 (Cyclin-like domain-containing protein)
- gtf-2H5 (General transcription and DNA repair factor IIH subunit TFB5)
- cdk-8 (Cyclin-dependent kinase 8)
- T12C9.7 (CYCLIN domain-containing protein;Cyclin-like domain-containing protein)
- cdk-7 (Cyclin-dependent kinase 7)
- gtf-2H4 (General transcription factor IIH subunit 4)
- cit-1.1 (Cyclin-T1.1)
- T24A6.1 (GNAT family N-acetyltransferase)
- cyh-1 (Cyclin-H)
- cit-1.2 (Cyclin-T1.2)
- gtf-2H3 (General transcription factor IIH subunit 3)
- xpb-1 (General transcription and DNA repair factor IIH helicase/translocase subunit XPB)
- mnat-1 (CDK-activating kinase assembly factor MAT1)
- gtf-2H1 (BSD domain-containing protein)
- ccnk-1 (Cyclin-like domain-containing protein)
- cdk-12 (Cyclin-dependent kinase 12)
